# UAUCAGA

Organism: Rattus norvegicus
Source: miEAA, miRBase Seed family mature

microRNAs (1):
- rno-miR-361-5p
